GO term: nephron tubule formation
Species: Rattus norvegicus
Database: Gene Ontology annotations
Description: The developmental process pertaining to the initial formation of a nephron tubule from unspecified parts. A nephron tubule is an epithelial tube that is part of the nephron, the functional part of the kidney.
Identifier: GO:0072079
Parent terms: is a embryonic epithelial tube formation; part of nephron tubule morphogenesis
Child terms with annotated genes: specification of nephron tubule identity (5); mesonephric tubule formation (13); metanephric nephron tubule formation (4)
Aspect: biological process
Evidence codes: ISO sequence orthology

Genes annotated directly (2):
- Ctnnb1 (catenin beta 1): acts upstream of or within, ISO
- Wnt6 (Wnt family member 6): acts upstream of or within, ISO

Further genes annotated to more specific terms (20):
- Hes5 (hes family bHLH transcription factor 5)
- Mir216b (microRNA 216b)
- Irx2 (iroquois homeobox 2)
- Irx1 (iroquois homeobox 1)
- Hs2st1 (heparan sulfate 2-O-sulfotransferase 1)
- Osr1 (odd-skipped related transcription factor 1)
- Six1 (SIX homeobox 1)
- Gdnf (glial cell derived neurotrophic factor)
- Gata3 (GATA binding protein 3)
- Hnf1b (HNF1 homeobox B)
- Mir217 (microRNA 217)
- Wnt9b (Wnt family member 9B)
- Irx3 (iroquois homeobox 3)
- Grem1 (gremlin 1, DAN family BMP antagonist)
- Sox9 (SRY-box transcription factor 9)
- Pax8 (paired box 8)
- Sox8 (SRY-box transcription factor 8)
- Mir216a (microRNA 216a)
- Nog (noggin)
- Pax2 (paired box 2)
